Organism: Homo sapiens
Source: LncTarD

Negatively regulated targets (1):
- HOXB13 (homeobox B13): Malignant glioma, epigenetic regulation, cell proliferation(+);cell cycle(+); PMID 30105866

Targets, other relation (1):
- EZH2 (enhancer of zeste 2 polycomb repressive complex 2 subunit): Malignant glioma, interact with protein, cell proliferation(+);cell cycle(+); PMID 30105866

Regulator (lncRNA or gene): HOXB13-AS1 (PRAC2 small nuclear protein)
